Organism: Homo sapiens
Source: miEAA, GO Annotations mature

microRNAs (1):
- hsa-miR-92a-3p

microRNA set: positive regulation of acute inflammatory response (GO:0002675)
